# NuRD complex binding (GO:0120325)

Organism: Homo sapiens
Source: miEAA, GO Annotations indirect mature

microRNAs (33):
hsa-miR-101-3p, hsa-miR-1252-5p, hsa-miR-144-3p, hsa-miR-150-5p, hsa-miR-15a-5p, hsa-miR-16-5p, hsa-miR-2116-3p, hsa-miR-218-5p, hsa-miR-3153, hsa-miR-3180-5p, hsa-miR-335-5p, hsa-miR-4311, hsa-miR-4643, hsa-miR-466, hsa-miR-4695-3p, hsa-miR-4713-5p, hsa-miR-4744, hsa-miR-4789-3p, hsa-miR-493-5p, hsa-miR-520a-5p, hsa-miR-525-5p, hsa-miR-532-3p, hsa-miR-5584-5p, hsa-miR-615-3p, hsa-miR-6730-5p,
hsa-miR-6733-5p, hsa-miR-6739-5p, hsa-miR-6758-5p, hsa-miR-6845-3p, hsa-miR-6856-5p, hsa-miR-6873-5p, hsa-miR-6885-3p, hsa-miR-941
